Organism: Caenorhabditis elegans
Source: WormEnrichr library Coexpression Predicted GO Cellular Component 2018
Set type: genes predicted for the term from their co-expression with genes already linked to it

Genes (70):
lin-53, ceh-39, sex-1, htz-1, hel-1, utx-1, gcna-1, gut-2, spr-3, ccch-5, cyn-8, flh-1, sdc-1, hasp-1, sms-2, div-1, gfi-3, ham-3, flh-3, dsl-1, dsh-2, bub-3, atg-7, ztf-11, sdz-2,
apc-11, wdr-5.1, aptf-4, skr-10, lin-35, cdt-1, ddi-1, rsp-2, mis-12, rnr-2, sprp-4, rsp-6, cyb-1, nrde-3, rpa-1, lin-65, rtfo-1, dnj-23, rsp-1, snfc-5, fzy-1, snrp-40.1, dsl-2, pri-1, zen-4,
unc-37, nhr-2, mdf-2, F33H2.3, efl-1, swan-1, hlh-3, cdl-1, cdk-1, cul-1, hlh-2, pcn-1, taf-11.1, set-1, tba-1, dot-1.4, asd-1, ung-1, pap-1, kbp-2

Set: Cul2-RING ubiquitin ligase complex (GO:0031462)
